GOBP_PYRIMIDINE_NUCLEOTIDE_BIOSYNTHETIC_PROCESS
Homo sapiens, MSigDB 2026.2.Hs, GO biological process

pyrimidine nucleotide biosynthetic process

Exact source: GO:0006221

Members (37):
AK5, AK9, CAD, CDA, CDADC1, CMPK1, CMPK2, CTPS1, CTPS2, DCK, DCTD, DHODH, DTYMK, DUT, LINC03106, NME1, NME2, NME3, NME4, NME5, NME6, NME7, NME9, PRPS1, RRM1,
RRM2, SHMT1, SLC4A7, TK1, TYMS, UCK1, UCK2, UCKL1, UMPS, UPP1, UPP2, UPRT
